# phosphatidylinositol 3-kinase complex, class ib

Organism: Homo sapiens
Source: Harmonizome dataset GO Cellular Component Annotations 2015
Set type: cellular component

A class I phosphatidylinositol 3-kinase complex that possesses 1-phosphatidylinositol-4-phosphate 3-kinase activity; comprises a catalytic class IB phosphoinositide 3-kinase (PI3K) subunit and an associated regulatory subunit that is larger than, and unrelated to, the p85 proteins present in class IA complexes. Class IB PI3Ks are stimulated by G-proteins and do not interact with the SH2-domain containing adaptors that bind to Class IA PI3Ks. (Gene Ontology, GO_0005944)

Genes (3):
PIK3CG, PIK3R5, PIK3R6

Link: http://amigo.geneontology.org/amigo/term/GO:0005944
